Organism: Mus musculus
Source: Mouse Genome Informatics, Mammalian Phenotype annotations of single-gene genotypes

Genes whose perturbation gives this phenotype (2):
- Guca2b (guanylate cyclase activator 2b): Guca2b<tm1Lorz>/Guca2b<tm1Lorz> PMID:14561709
- Jchain (immunoglobulin joining chain): Jchain<tm1Jse>/Jchain<tm1Jse> PMID:7500036

Phenotype: abnormal intestinal secretion
any anomaly in the quantity or rate of any substance transported from intestinal cells into the lumen of the intestine
Identifier: MP:0008864
Parent terms: is a abnormal digestive secretion
